nuclear type mitochondrial complex I deficiency 30
Homo sapiens, Alliance of Genome Resources disease annotations

A nuclear type mitochondrial complex I deficiency that has material basis in hemizygous mutation in the NDUFB11 gene on chromosome Xp11.3.

Identifier: DOID:0112098
Synonyms: MC1DN30
Parent terms: is a X-linked recessive disease; is a nuclear type mitochondrial complex I deficiency
Evidence codes: IAGP association of genotype and phenotype

Associated genes (1):
- NDUFB11 (NADH:ubiquinone oxidoreductase subunit B11): implicated, IAGP
